Gene list: PMC5922678 F1
Species: Homo sapiens
Database: Enrichr library PFOCR Pathways 2023
Study: PMC5922678
Set type: genes read from a pathway figure of a published paper
Resource: https://pfocr.wikipathways.org/

Genes (10):
- CYP11A1 (cytochrome P450 family 11 subfamily A member 1)
- CYP11B1 (cytochrome P450 family 11 subfamily B member 1)
- CYP11B2 (cytochrome P450 family 11 subfamily B member 2)
- CYP17A1 (cytochrome P450 family 17 subfamily A member 1)
- CYP21A1
- CYP21A2 (cytochrome P450 family 21 subfamily A member 2)
- HSD3B1 (hydroxy-delta-5-steroid dehydrogenase, 3 beta- and steroid delta-isomerase 1)
- HSD3B2 (hydroxy-delta-5-steroid dehydrogenase, 3 beta- and steroid delta-isomerase 2)
- HSD3B3
- HSD3B6
